PTPRK
Homo sapiens, miEAA, miRTarBase mature

microRNAs (12):
- hsa-miR-1283
- hsa-miR-133b
- hsa-miR-149-5p
- hsa-miR-218-5p
- hsa-miR-30a-5p
- hsa-miR-423-3p
- hsa-miR-548c-3p
- hsa-miR-615-3p
- hsa-miR-7849-3p
- hsa-miR-877-3p
- hsa-miR-9-5p
- hsa-miR-935
